PD021727
Homo sapiens, Probes & Drugs

Targets (4):
- ADORA1 (adenosine A1 receptor): agonist; biochemical pActivity 8.48; cellular pActivity 8.48
- ADORA2A (adenosine A2a receptor): biochemical pActivity 6.88; cellular pActivity 5.02
- ADORA2B (adenosine A2b receptor): cellular pActivity 5.18
- ADORA3 (adenosine A3 receptor): agonist; biochemical pActivity 5.07; cellular pActivity 5.18
